GO term: interleukin-6 receptor complex
Species: Rattus norvegicus
Database: Gene Ontology annotations
Description: A hexameric protein complex consisting of two molecules each of interleukin-6, interleukin-6 receptor alpha chain, and gp-130.
Identifier: GO:0005896
Synonyms: IL-6 receptor complex
Parent terms: is a plasma membrane signaling receptor complex
Aspect: cellular component
Evidence codes: ISO sequence orthology; ISS sequence or structural similarity

Genes annotated directly (3):
- Il6 (interleukin 6): part of, ISS; ISO
- Il6r (interleukin 6 receptor): part of, ISS; ISO
- Il6st (interleukin 6 cytokine family signal transducer): part of, ISO
